GO0070527 platelet aggregation
Mus musculus, miEAA, miRWalk GO mature

microRNAs (13):
mmu-miR-124-3p mmu-miR-15a-5p mmu-miR-16-5p mmu-miR-181a-5p mmu-miR-219a-5p mmu-miR-223-3p mmu-miR-297a-5p mmu-miR-301b-3p mmu-miR-30e-5p mmu-miR-340-5p mmu-miR-362-5p mmu-miR-425-5p mmu-miR-758-3p
